Compound: TOLAZOLINE
Species: Homo sapiens
Database: Probes & Drugs

Targets (15):
- ADRA1A (adrenoceptor alpha 1A): antagonist; biochemical pActivity 5.68; cellular pActivity 5.72
- ADRA1B (adrenoceptor alpha 1B): biochemical pActivity 5.41
- ADRA1D (adrenoceptor alpha 1D): biochemical pActivity 5.41
- ADRA2A (adrenoceptor alpha 2A): antagonist; biochemical pActivity 6.7; cellular pActivity 6.08
- ADRA2B (adrenoceptor alpha 2B): biochemical pActivity 6.55
- ADRA2C (adrenoceptor alpha 2C): biochemical pActivity 6.55
- CYP1A2 (cytochrome P450 family 1 subfamily A member 2): biochemical pActivity 5.0
- CYP2D6 (cytochrome P450 family 2 subfamily D member 6 (gene/pseudogene)): biochemical pActivity 4.8
- DRD2 (dopamine receptor D2): antagonist
- HRH1 (histamine receptor H1): agonist; drug target
- HRH2 (histamine receptor H2): agonist
- HTR7 (5-hydroxytryptamine receptor 7): biochemical pActivity 5.7
- LMNA (lamin A/C): biochemical pActivity 6.75
- TAAR1 (trace amine associated receptor 1): cellular pActivity 5.79
- TSHR (thyroid stimulating hormone receptor): biochemical pActivity 4.8
